Gene set: increased liver triglyceride level
Species: Mus musculus (genes given as human orthologs)
Database: Harmonizome dataset MPO Gene-Phenotype Associations
Description: greater concentration of naturally occurring esters of three fatty acids and glycerol in the liver; triglycerides are widespread in adipose tissue, commonly circulate in the blood in the form of lipoproteins, and are involved in the process of bidirectional transference of adipose fat and blood glucose with the liver (Mammalian Phenotype Ontology, MP_0009355)
Link: http://www.informatics.jax.org/searches/Phat.cgi?id=MP:0009355
Set type: phenotype
Association: gene-phenotype associations from phenotyping studies of knockout mice
Measurement: association by various assays depending on phenotype

Genes (63):
- ABHD5 (abhydrolase domain containing 5, lysophosphatidic acid acyltransferase)
- ADIPOQ (adiponectin, C1Q and collagen domain containing)
- ADIPOR1 (adiponectin receptor 1)
- AGPAT2 (1-acylglycerol-3-phosphate O-acyltransferase 2)
- APOC1 (apolipoprotein C1)
- BCO2 (beta-carotene oxygenase 2)
- BSCL2 (BSCL2 lipid droplet biogenesis associated, seipin)
- CD36 (CD36 molecule (CD36 blood group))
- CDKAL1 (CDKAL1 threonylcarbamoyladenosine tRNA methylthiotransferase)
- CEBPA (CCAAT enhancer binding protein alpha)
- CHKA (choline kinase alpha)
- DBI (diazepam binding inhibitor, acyl-CoA binding protein)
- EGR1 (early growth response 1)
- EPM2A (EPM2A glucan phosphatase, laforin)
- ERCC1 (ERCC excision repair 1, endonuclease non-catalytic subunit)
- FADS2 (fatty acid desaturase 2)
- FFAR1 (free fatty acid receptor 1)
- FFAR4 (free fatty acid receptor 4)
- FGF21 (fibroblast growth factor 21)
- FGL1 (fibrinogen like 1)
- FOXA2 (forkhead box A2)
- GNA11 (G protein subunit alpha 11)
- GPR12 (G protein-coupled receptor 12)
- GPRC6A (G protein-coupled receptor class C group 6 member A)
- GUCY2C (guanylate cyclase 2C)
- GYS2 (glycogen synthase 2)
- HRH1 (histamine receptor H1)
- HSD3B7 (hydroxy-delta-5-steroid dehydrogenase, 3 beta- and steroid delta-isomerase 7)
- IL10 (interleukin 10)
- KMT2B (lysine methyltransferase 2B)
- LDLR (low density lipoprotein receptor)
- LEP (leptin)
- LEPR (leptin receptor)
- LIPA (lipase A, lysosomal acid type)
- LIPI (lipase I)
- LPIN1 (lipin 1)
- MC4R (melanocortin 4 receptor)
- MECP2 (methyl-CpG binding protein 2)
- MIR122 (microRNA 122)
- MTTP (microsomal triglyceride transfer protein)
- NCOA3 (nuclear receptor coactivator 3)
- NCOA5 (nuclear receptor coactivator 5)
- NR0B2 (nuclear receptor subfamily 0 group B member 2)
- NR1H4 (nuclear receptor subfamily 1 group H member 4)
- NR3C1 (nuclear receptor subfamily 3 group C member 1)
- OPA3 (outer mitochondrial membrane lipid metabolism regulator OPA3)
- OSMR (oncostatin M receptor)
- PANK1 (pantothenate kinase 1)
- PEX11A (peroxisomal biogenesis factor 11 alpha)
- PLIN5 (perilipin 5)
- PNPLA2 (patatin like domain 2, triacylglycerol lipase)
- PPARG (peroxisome proliferator activated receptor gamma)
- PPARGC1B (PPARG coactivator 1 beta)
- PRLH (prolactin releasing hormone)
- PROX1 (prospero homeobox 1)
- RGN (regucalcin)
- SERPINA12 (serpin family A member 12)
- SESN2 (sestrin 2)
- SIRT3 (sirtuin 3)
- SIRT7 (sirtuin 7)
- SLC25A13 (solute carrier family 25 member 13)
- SLC5A10 (solute carrier family 5 member 10)
- STEAP4 (STEAP4 metalloreductase)
